GO term: L-phenylalanine transmembrane transporter activity
Species: Homo sapiens
Database: Gene Ontology annotations
Description: Enables the transfer of L-phenylalanine from one side of a membrane to the other. L-phenylalanine is 2-amino-3-phenylpropanoic acid.
Identifier: GO:0015192
Synonyms: L-phenylalanine permease activity
Parent terms: is a aromatic amino acid transmembrane transporter activity; is a L-amino acid transmembrane transporter activity
Aspect: molecular function
Evidence codes: IDA direct assay; IEA electronic annotation; ISS sequence or structural similarity

Genes annotated directly (2):
- SLC43A2 (solute carrier family 43 member 2): enables, IDA PMID:30379325; ISS; IEA
- SLC16A10 (solute carrier family 16 member 10): enables, IDA PMID:11827462; IEA
